Julidochromis regani: curated Gene Ontology annotations
Source: UniProt-GOA
Evidence codes: ISS sequence or structural similarity

mitochondrial inner membrane (cellular component, GO:0005743)
- mt-cyb (Cytochrome b): located in, ISS
